# A2058

Organism: Homo sapiens
Source: Harmonizome dataset COSMIC Cell Line Gene Mutation Profiles
Set type: cell line
Association: gene-cell line associations by mutation of gene in cell line
Measurement: gene mutation by data aggregation

Human skin melanoma cell line, established from a 43 years adult caucasian male. (BRENDA Tissue and Enzyme Source Ontology, BTO_0002975)

Genes (630):
CILP, CTCF, STRADA, NCOA3, ZNF484, PPAN, ALS2CL, RFX4, TAS2R60, RPL38, ACOXL, ACCSL, THOC3, PLCB1, MMP27, CDCP1, ATG13, EGF, KMT2C, TTF2, ARHGEF5, CTHRC1, NLRP4, BRINP2, SCRIB,
SGCA, ANKRD6, CXXC4, MROH1, FLG2, ACSM2A, RNASEL, HAVCR2, PTPN6, ADRA2C, GPR174, PLEKHG4B, LMTK2, TSGA10, SRBD1, HS3ST6, ZSWIM3, APP, PPAN-P2RY11, NRG1, TNN, DAGLA, STK11, EXPH5, GABRA6,
SHBG, BPNT2, SKOR1, KCNAB2, IRGQ, HFM1, GATC, PAPPA2, SPATA1, DTX3, ANKUB1, TAS2R19, B3GNT4, CSTF2T, KIF1A, PTPRK, LRP1, ILDR1, FRMD4A, PIEZO1, MBD4, SLC2A10, MAP7, SPHKAP, PRKAR2B,
HRNR, ORM1, MORC3, PDE9A, ZNRF3, PIGZ, CLCN1, STYK1, OSBPL5, TIGD3, FFAR4, KIF14, HDAC5, IMPACT, SHQ1, TRPS1, ZNF730, METTL9, ABCC11, TMEFF1, ZNF106, TRIOBP, SEC16A, PRG2, CYFIP2,
ANKRD13B, SIGLEC12, MCM3AP, PWWP2A, ODAD1, G6PC2, CD2AP, IGSF22, STAM, EHBP1, RUBCNL, MELTF, PIAS1, SLC26A3, TMEM59, KCNT2, DMPK, DSG4, LTA, ATP9A, TSG101, HYDIN, COL19A1, COQ8B, RXFP2,
HCRTR2, ZFHX2, ARHGAP10, ZNF683, BRAF, VWF, NUFIP2, DKK2, TLE3, RHEB, KRTCAP3, ZBTB1, GTPBP3, SHCBP1L, PXDNL, GRIK3, MRGPRX4, RASAL3, RUNDC3B, ARFIP2, HP1BP3, IAH1, RNF128, ANKRD30A, B2M,
ZNF462, WDFY4, MYO5A, PRSS42P, ZNF729, TMC3, CCNB1IP1, MAP3K21, PLD5, CYP4F22, ZNF527, MLLT1, SLC35D3, HEMGN, ZNF74, ZNF518B, ITFG1, KANSL3, ENTR1, CSF1R, GREB1, TMOD3, TSPOAP1, SLC14A1, POLR2G,
DLG5, DDHD1, NEBL, COL4A2, OR51B4, PTEN, ADAMTS13, USP21, EIF2AK4, CXCR2, CUEDC2, KITLG, PGBD2, NEXMIF, SLC4A9, AGRN, GABRG1, BSND, FGGY, VPS13A, SORBS1, DNER, SULF2, CHST4, TRIM48,
NLRC5, COL21A1, ZBTB20, TRIO, PAIP2, FLT4, GRIN2A, DNAH5, ATG4C, UGT3A2, GARIN1A, RNF38, CSF2RB, PTPRB, NEK10, MEIG1, GOLGA8IP, TMPO, ZFPM2, ELFN2, CLDN2, TRPM2, CEP162, SP140L, IL18R1,
CUZD1, RNF150, MED12L, ARPP21, GSTO2, SULF1, ABCA12, SACK1C, CHD5, CTBP1, ABCB8, KRT6A, ZNF215, NPTX2, ANKRD18A, CDHR1, SH3PXD2A, ZNF679, RIGI, MARCHF1, WIPF2, NLRP8, FUT9, CHD6, IQGAP2,
RASA1, ZNF365, CERS6, ZNF835, PLCL1, ACSM2B, NEB, SPATA8, RSPO1, FKTN, COL17A1, PKP4, PLA2G4F, WDR5, UQCRC2, PKD1, DOK1, GTF3C1, CSE1L, OR8J3, POF1B, RHBDL2, RFPL4B, SAMD9L, VCF2,
FREM1, HAUS5, GADL1, NPAS3, CCDC27, ASTN2, MAN2B2, CNTN4, LTBP2, CHUK, ABCA1, RTKN2, VPS13C, TSC22D4, ZSCAN10, FOXRED2, GJB4, MUC16, SCML4, ECT2L, RPS24, CTNNA2, TMC5, ORC5, TRPM6,
ADGRE3, AOC2, MMS19, CCR5, FRY, CD207, P3H2, PARP4, DCHS2, ARHGAP29, WDFY3, PREPL, BCL2L12, BHMT2, AKR1B10, GALNTL6, ITGB7, TRIM51, PES1, HIC2, CDK18, NUP188, NUPR1, ERBIN, PNLIP,
ASB17, ZNF713, FREM3, SDK1, LRTM2, DNAH12, UTRN, PCOLCE, POM121C, PCDH18, ZNF814, GRM2, LMLN, RTL1, EIF3L, OLFM3, ATP10B, SPATS2L, F2RL1, EXTL1, SLC8A2, PPP1R3F, TRAF3, THSD7B, CMPK2,
GOLGA3, PCDHGA12, PTPN4, FRG2C, ZNF483, GALNT5, RASA3, TGFBRAP1, TBC1D10A, STRN, SERPINI2, OLFML2B, TMEM174, MUC4, ARF1, CYP3A5, NLRP2, ATR, FLNC, ASXL3, GLIS1, PLA2R1, TSPO, KRT26, EPM2A,
RYR3, ALDH9A1, ZC4H2, COMT, PKHD1L1, PPFIA2, SLC12A2, SNX18, ITGAD, EYS, ARHGAP21, BNIP1, ARHGAP35, SFXN5, ATMIN, DNAH9, SLC67A1, ARAP2, CNGA1, TMEM132C, C7, CASS4, ORC2, ATP9B, MDN1,
MAGI1, OLIG2, RFX6, TNC, MEGF11, NAPB, ZFP90, PGLS, PDLIM1, GABRA5, KLHL3, SRCAP, BICRAL, OR52K2, ARL6IP6, SHANK2, TTN, BAHCC1, COL2A1, ZC2HC1B, CAPN10, COPA, MAP2K1, TLE1, EPPK1,
NIPAL4, LRRC37A3, PTCH1, MSH5, SMG1, DDX60, NCOA7, VWC2L, PCDHGB3, DAO, PKN3, NPRL3, PKD1L3, TNNI3K, ZNF532, CNDP1, GDF11, THPO, KDM4B, HECW2, SCN1A, TMEM132A, JAG2, GIGYF2, NMNAT2,
ACSM4, INO80, NKAIN3, PCLO, TESPA1, DNAH6, ANKAR, CARD8, FBXO45, SPTA1, AK7, HS2ST1, ZYG11A, NLRP5, PTTG2, F13A1, LRP2, IL12A, CSHL1, BAD, PHF21A, CSPP1, NR4A2, GNE, OR10H5,
MARK3, PKM, GUCY1A1, CDH8, INTS6, OR2T1, GARIN5A, UBE3B, AIFM1, FAT2, SF3B1, LNP1, PLXNA4, OR2AG2, NELFB, ZNF345, CCDC60, OR4K2, SLCO5A1, TACO1, CSMD3, LIFR, GRHL1, COLGALT1, DIS3,
RASGRF1, CLPTM1, MRPL4, MRPS2, STOML1, OR2A12, ATP6V1C1, COL1A1, PLK1, OR7E5P, SAMHD1, WFIKKN2, VASH1, TNRC6A, KIAA1671, ZNF214, PLIN5, FBLN1, KLK11, PDE1C, GOLGA8J, KIAA1328, CORO1A, TSSK2, MUC6,
FCGBP, TNXB, COL27A1, GAPDHS, MAF, OR5T1, ZEB2, B3GNT2, TRIM50, GRK7, SARDH, NPSR1, TP63, SRSF6, DOP1A, MUC17, DCHS1, RIPK1, DSP, MSANTD4, ZNF480, TMPRSS12, TGM4, VN1R2, CRY2,
TAF1L, RCC1L, CSMD1, OR1N2, SLC5A1, MUC12, MCM9, APLP1, CELSR1, FMNL1, RB1, SLC8A1, PCDHB6, DNAH11, GANAB, DHX40, PARN, PLEKHH1, TCL1B, ZNF98, SCAF4, SPA17, KIF17, LRIT1, PNP,
RABEP1, URGCP, PSG3, OGG1, PHF20, RPH3A, MAD1L1, GIMAP6, SERPINE2, TP53, HHLA1, DUXA, DDX60L, SPAM1, CCDC138, DCLRE1C, HNMT, HOXB1, PCDHB15, TELO2, CRAMP1, PPFIA4, MAGEF1, EXOC3L1, PPP1R12B,
APOH, TAS2R7, PCNX3, SYK, BRCA2, STIP1, ZC3H13, OBSCN, PDE4D, SIPA1L3, EPB41L3, PCDHB12, ZFHX4, CACNA1E, POGLUT3, PTPRT, ROPN1L, GRM5, NALCN, STK17B, ATOSA, EPHA5, EGR3, SUGP1, TET2,
ZCCHC17, FPR1, ABCB4, ACAN, ABLIM2
